# 3' overhang single-stranded DNA endonuclease activity

Organism: Canis lupus familiaris
Source: Gene Ontology annotations
Aspect: molecular function
Evidence codes: IBA biological aspect of ancestor; IEA electronic annotation

Catalysis of the hydrolysis of ester linkages within 3' overhang single-stranded deoxyribonucleic acid by creating internal breaks.

Genes annotated directly (4):
- ERCC4 (ERCC excision repair 4, endonuclease catalytic subunit): contributes to, IBA; IEA
- SND1 (staphylococcal nuclease and tudor domain containing 1): enables, IEA
- XRCC1 (X-ray repair cross complementing 1): contributes to, IEA
- ASTE1 (asteroid homolog 1): enables, IEA

Identifier: GO:1990599
Synonyms: 3' overhang single-stranded DNA endodeoxyribonuclease activity
Parent terms: is a single-stranded DNA endonuclease activity
